Organism: Homo sapiens
Source: Orphanet rare diseases and associated genes

Associated genes (1):
- ELOVL5 (ELOVL fatty acid elongase 5): disease-causing germline mutation(s), PMID:25065913

Disease: Spinocerebellar ataxia type 38
Spinocerebellar ataxia type 38 (SCA38) is a subtype of autosomal dominant cerebellar ataxia type 3 characterized by the adult-onset (average age: 40 years) of truncal ataxia, gait disturbance and gaze-evoked nystagmus. The disease is slowly progressive with dysarthria and limb ataxia following. Additional manifestations include diplopia and axonal neuropathy.
Identifier: ORPHA:423296
Parent terms: is a Disorder of phospholipids, sphingolipids and fatty acids biosynthesis with central nervous system predominant involvement; is a Neurometabolic disease; is a Autosomal dominant cerebellar ataxia type III
